Organism: Bos taurus
Source: Gene Ontology annotations
Aspect: molecular function
Evidence codes: IEA electronic annotation

Genes annotated directly (2):
- EXTL2 (exostosin like glycosyltransferase 2): enables, IEA
- EXTL3 (exostosin like glycosyltransferase 3): enables, IEA

GO term: glucuronyl-galactosyl-proteoglycan 4-alpha-N-acetylglucosaminyltransferase activity
Catalysis of the reaction: 3-O-(beta-D-GlcA-(1->3)-beta-D-Gal-(1->3)-beta-D-Gal-(1->4)-beta-D-Xyl)-L-seryl-[protein] + UDP-N-acetyl-alpha-D-glucosamine = 3-O-(alpha-D-GlcNAc-(1->4)-beta-D-GlcA-(1->3)-beta-D-Gal-(1->3)-beta-D-Gal-(1->4)-beta-D-Xyl)-L-seryl-[protein] + H+ + UDP.
Identifier: GO:0001888
Parent terms: is a acetylglucosaminyltransferase activity
